# positive regulation of macrophage colony-stimulating factor production

Organism: Mus musculus
Source: Gene Ontology annotations
Aspect: biological process
Evidence codes: IDA direct assay

Any process that activates or increases the frequency, rate or extent of macrophage colony-stimulating factor production.

Genes annotated directly (1):
- Isl1 (ISL1 transcription factor, LIM/homeodomain): involved in, IDA PMID:22727192

Further genes annotated to more specific terms (2):
- Cd34 (CD34 antigen)
- Tslp (thymic stromal lymphopoietin)

Identifier: GO:1901258
Synonyms: activation of M-CSF production; positive regulation of M-CSF production; up regulation of M-CSF production; up regulation of macrophage colony-stimulating factor production; up-regulation of M-CSF production; up-regulation of macrophage colony-stimulating factor production
Parent terms: is a positive regulation of cytokine production; is a regulation of macrophage colony-stimulating factor production
Regulates: positively regulates macrophage colony-stimulating factor production
Child terms with annotated genes: positive regulation of granulocyte colony-stimulating factor production (3)
